# lymph vessel morphogenesis

Organism: Rattus norvegicus
Source: Gene Ontology annotations
Aspect: biological process
Evidence codes: IBA biological aspect of ancestor; ISO sequence orthology

The process in which the anatomical structures of lymph vessels are generated and organized. The lymph vessel is the vasculature carrying lymph.

Genes annotated directly (3):
- Pkd1 (polycystin 1, transient receptor potential channel interacting): acts upstream of or within, ISO
- Svep1 (sushi, von Willebrand factor type A, EGF and pentraxin domain containing 1): acts upstream of or within, ISO | involved in, IBA
- Vegfa (vascular endothelial growth factor A): involved in, ISO

Further genes annotated to more specific terms (15):
Acvr2b Acvrl1 Bmpr2 Ccbe1 Clec14a Flt4 Foxc2 Lgals8 Nfatc1 Pdpn Ppp3cb Prox1 Ptpn14 Sox18 Tie1

Identifier: GO:0036303
Parent terms: is a anatomical structure morphogenesis; part of lymph vessel development
Child terms with annotated genes: lymphangiogenesis (15); lymphatic endothelial cell migration (1)
